# CRY1 (cryptochrome circadian regulator 1) (part 1 of 2)

Organism: Homo sapiens
Source: TFLink, small- and large-scale evidence

Targets (3795):
A1BG, AACS, AAGAB, AAMP, AANAT, AARSD1, AATF, ABAT, ABCA13, ABCA2, ABCA4, ABCA7, ABCA8, ABCB6, ABCB9, ABCC1, ABCC12, ABCC3, ABCC6, ABCC8, ABCD3, ABCG1, ABCG5, ABHD1, ABHD10,
ABHD17A, ABHD2, ABHD6, ABLIM3, ABR, ABRACL, ABTB1, ABTB2, ACAA1, ACACA, ACADVL, ACAN, ACAP1, ACCS, ACD, ACE, ACHE, ACKR5, ACLY, ACMSD, ACO2, ACOT11, ACOT2, ACOT6, ACOX3,
ACOXL, ACP1, ACP2, ACP6, ACRBP, ACSBG1, ACSBG2, ACSF2, ACSS2, ACTB, ACTG2, ACTMAP, ACTN1, ACTN2, ACTN4, ACTR10, ACTR1A, ACTR1B, ACTR3, ACVR2A, ACVRL1, ACY1, ADA, ADAD2, ADAM15,
ADAMTS10, ADAMTS12, ADAMTSL3, ADAMTSL5, ADAP1, ADARB1, ADAT2, ADCK5, ADCY1, ADCY3, ADCY4, ADCY6, ADCY9, ADCYAP1R1, ADD1, ADGRB1, ADGRB2, ADGRD1, ADGRD2, ADGRE5, ADGRG1, ADGRG5, ADIPOQ, ADNP2, ADORA1,
ADORA2A, ADORA3, ADPRHL1, ADRA2B, ADRB1, ADSL, ADSS1, ADTRP, AEBP1, AFAP1L1, AFAP1L2, AFDN, AFF4, AGBL1, AGBL2, AGL, AGPAT3, AGPAT4, AHNAK, AHNAK2, AHRR, AIFM3, AIMP2, AIP, AJAP1,
AK1, AK2, AK6, AKAP1, AKAP13, AKNA, AKR1A1, AKR1E2, AKT1S1, AKT2, ALDH18A1, ALDH1A2, ALDH1L1, ALDH3A1, ALDH3B1, ALDH6A1, ALDOA, ALDOC, ALG1, ALG12, ALK, ALKBH3, ALOX12B, ALPK3, ALS2CL,
AMIGO1, AMN, AMOT, AMOTL1, AMPD2, AMPH, AMZ1, AMZ2, ANAPC11, ANAPC16, ANAPC2, ANGEL1, ANK2, ANKIB1, ANKLE2, ANKMY1, ANKMY2, ANKRD12, ANKRD13B, ANKRD13D, ANKRD16, ANKRD2, ANKRD20A8P, ANKRD24, ANKRD28,
ANKRD29, ANKRD34B, ANKRD55, ANKRD62, ANKS3, ANKS6, ANO10, ANO2, ANO7, ANO9, ANP32A, ANP32E, ANXA13, ANXA2, ANXA6, AOAH, AP1B1, AP2A1, AP2M1, AP2S1, AP3B2, AP3D1, AP3S1, AP4B1, AP4M1,
AP5S1, AP5Z1, APBA1, APBB1, APBB2, APC, APC2, APEH, APEX1, APIP, APLF, APLNR, APOBEC3F, APOL1, APOLD1, APPBP2, APRT, AQP3, ARAP1, ARC, AREL1, ARFGAP1, ARFGAP3, ARFIP2, ARFRP1,
ARHGAP15, ARHGAP17, ARHGAP22, ARHGAP23, ARHGAP27, ARHGAP28, ARHGAP33, ARHGAP39, ARHGAP8, ARHGDIG, ARHGEF1, ARHGEF11, ARHGEF16, ARHGEF25, ARHGEF33, ARHGEF38, ARID3C, ARIH2, ARL8A, ARMC6, ARMH1, ARMH4, ARMS2, ARNT2, ARPIN,
ARRB1, ARRB2, ARRDC1, ARRDC4, ARSA, ARSG, ARVCF, ASAP1, ASAP2, ASB1, ASB13, ASB14, ASB7, ASCC2, ASIC1, ASIC4, ASL, ASPDH, ASPG, ASPH, ASPHD2, ASPSCR1, ASRGL1, ASXL1, ATAD1,
ATF7IP2, ATG12, ATG16L2, ATG2A, ATG3, ATG5, ATL1, ATL3, ATN1, ATOSA, ATP11A, ATP13A2, ATP13A4, ATP1A1, ATP1A3, ATP2A1, ATP2A2, ATP2A3, ATP2B2, ATP2B3, ATP2C1, ATP4A, ATP5MC1, ATP5MK, ATP5PD,
ATP6V0A2, ATP6V0D1, ATP6V1B1, ATP6V1C1, ATP6V1E2, ATP8B2, ATP8B3, ATP9A, ATP9B, ATPAF2, ATPSCKMT, ATRIP, ATRN, ATXN10, ATXN7L1, ATXN7L3, AURKB, AURKC, AVL9, AVPI1, AVPR1A, AVPR2, AWAT2, AXIN2, B3GALT4,
B3GNT2, B3GNT8, B4GALT2, BACH2, BAG1, BAG3, BAG6, BAHCC1, BAIAP2, BAIAP3, BAZ2B, BBC3, BBOF1, BBS2, BCAM, BCAR1, BCAR3, BCAS3, BCCIP, BCKDHA, BCL11A, BCL2L11, BCL2L13, BCL2L14, BCL3,
BCL7C, BCR, BDH1, BEAN1, BECN1, BEGAIN, BEST4, BFSP1, BHLHE40, BHLHE41, BICC1, BICDL1, BICDL2, BICRAL, BIN3, BIRC5, BLACE, BLK, BLOC1S3, BLTP2, BLVRB, BMERB1, BMP1, BMPER, BOC,
BPI, BPIFB1, BPIFB3, BPIFB4, BPTF, BRAP, BRAT1, BRCA2, BRD1, BRD2, BRD3, BRD9, BRF1, BRICD5, BRME1, BRMS1, BSN, BTBD17, BTBD2, BTD, BTG4, BUD23, BZW2, C10orf105, C10orf62,
C10orf90, C11orf24, C15orf40, C15orf62, C16orf89, C16orf95, C17orf67, C19orf12, C19orf47, C1orf167, C1orf56, C1QTNF1, C1QTNF2, C1QTNF6, C1R, C1RL, C2, C21orf58, C2CD2, C2CD3, C3orf52, C3orf70, C5orf46, C5orf47, C6orf141,
C8orf34, C8orf44, C8orf74, CA10, CA9, CABIN1, CABLES1, CABP2, CABP7, CACFD1, CACHD1, CACNA1G, CACNA1H, CACNA1I, CACNA2D4, CACNB1, CACNB2, CACNG1, CACNG7, CACTIN, CAD, CADM1, CADM2, CADM4, CALB2,
CALD1, CALM1, CALM2, CALM3, CALN1, CAMK2B, CAMK2G, CAMKK1, CAMKMT, CAMSAP1, CAMSAP2, CAND2, CANT1, CAPN13, CAPN2, CAPN7, CAPN8, CAPZA2, CARD10, CARD11, CARD14, CARD9, CARMIL3, CARS2, CASC3,
CASKIN2, CASP8, CASTOR1, CATSPERG, CATSPERQ, CAVIN2, CAVIN3, CBFA2T3, CBLN3, CBX3, CBX7, CBY3, CC2D1A, CC2D1B, CCDC107, CCDC125, CCDC137, CCDC138, CCDC140, CCDC146, CCDC157, CCDC159, CCDC163, CCDC170, CCDC18,
CCDC187, CCDC30, CCDC33, CCDC40, CCDC57, CCDC66, CCDC78, CCDC80, CCDC88B, CCDC97, CCDC9B, CCKBR, CCL19, CCL27, CCM2, CCNB2, CCNP, CCNY, CCT5, CD163, CD207, CD22, CD276, CD300A, CD300H,
CD36, CD5, CD63, CD7, CD72, CD79B, CD81, CD9, CDC20, CDC20B, CDC37, CDC45, CDC50A, CDCA3, CDCA7L, CDCP1, CDH23, CDH24, CDH3, CDHR2, CDIP1, CDK10, CDK12, CDK13, CDK14,
CDK18, CDK4, CDK5RAP3, CDKL1, CDKN1C, CDKN2C, CDS2, CDT1, CEACAM20, CEACAM7, CEBPB, CECR2, CELA1, CELF4, CELF6, CELSR1, CELSR2, CELSR3, CENATAC, CENPQ, CENPS, CENPS-CORT, CEP112, CEP131, CEP192,
CEP43, CEP85, CEP89, CERK, CES2, CES3, CES4A, CETP, CFAP100, CFAP119, CFAP157, CFAP20, CFAP206, CFAP276, CFAP410, CFAP43, CFAP46, CFAP91, CFAP97D2, CGREF1, CHAC1, CHADL, CHAF1A, CHAMP1, CHAT,
CHCT1, CHD5, CHD7, CHFR, CHKB, CHMP3, CHMP6, CHN2, CHODL, CHP1, CHRM4, CHRNA4, CHRNA7, CHRNB2, CHRNG, CHST10, CHST12, CHTF18, CHTOP, CIC, CIITA, CIMIP2B, CIRBP, CITED1, CIZ1,
CKLF, CKLF-CMTM1, CLASRP, CLCN2, CLCN6, CLCN7, CLDN10, CLDN3, CLDND2, CLEC12B, CLEC16A, CLEC3A, CLEC4A, CLIC3, CLIP2, CLK3, CLP1, CLPS, CLPTM1L, CLPX, CLSTN1, CLSTN3, CLTA, CLTC, CLTCL1,
CLUH, CLXN, CMIP, CMTR1, CNBD1, CNDP2, CNGA4, CNGB1, CNKSR1, CNNM2, CNNM3, CNOT12, CNOT3, CNP, CNPPD1, CNRIP1, CNTD1, CNTFR, CNTLN, CNTN2, COA3, COASY, COG4, COL14A1, COL16A1,
COL1A1, COL20A1, COL21A1, COL22A1, COL23A1, COL27A1, COL2A1, COL4A1, COL5A1, COL6A2, COL7A1, COL8A2, COL9A2, COLEC11, COLQ, COMMD10, COMMD8, COMT, COPG1, COPS5, COPS7B, COPS9, COPZ2, COQ6, CORO1B,
CORO2B, CORO6, CORO7, COX14, COX19, COX8C, COXFA4, COXFA4L2, CPAMD8, CPEB1, CPED1, CPN2, CPNE1, CPNE2, CPNE6, CPNE7, CPNE8, CPSF1, CPT1B, CPT1C, CPVL, CPXCR1, CPXM2, CRACR2A, CRAMP1,
CREB3, CREB3L4, CREB5, CREBBP, CREBRF, CRELD1, CRELD2, CRHR1, CRIP2, CRIPAK, CRKL, CRMP1, CROCC, CRTC2, CRTC3, CRX, CRY1, CRY2, CRYAB, CRYBB2, CRYBB3, CRYBG2, CSDE1, CSF1R, CSF2RA,
CSF2RB, CSF3R, CSH2, CSHL1, CSMD2, CSNK1D, CSNK1E, CSRP1, CST11, CTBP1, CTBP2, CTCFL, CTDP1, CTDSP1, CTDSP2, CTNNA2, CTNNB1, CTNND1, CTPS1, CTSA, CTSB, CTSH, CTXN3, CUEDC1, CUL4A,
CUTA, CX3CL1, CYB561, CYB5R2, CYB5R5, CYCS, CYFIP1, CYGB, CYP11B1, CYP17A1, CYP1B1, CYP26A1, CYP26B1, CYP27B1, CYP2D6, CYP2D7, CYP2W1, CYP51A1, CYRIB, CYTH1, CYTH3, CZIB, D2HGDH, DAAM1, DACT3,
DALRD3, DAO, DAPK1, DAPK2, DAPL1, DAPP1, DAZAP1, DBH, DBNL, DBP, DCAF10, DCAF4, DCAF6, DCAF7, DCAKD, DCP1B, DCST2, DCTN1, DCTN4, DCUN1D2, DCUN1D4, DCXR, DDB1, DDC, DDHD1,
DDI2, DDIT4, DDR1, DDX20, DDX28, DDX41, DDX49, DDX5, DDX51, DDX54, DDX55, DEAF1, DEFA5, DENND1C, DENND3, DENND4A, DENND4B, DEPDC5, DERL2, DERL3, DESI1, DET1, DFFB, DGAT2L6, DGCR2,
DGCR8, DGKB, DGKD, DGKE, DGKZ, DHCR24, DHDDS, DHPS, DHRS1, DHRS11, DHRS13, DHRS2, DHRS7, DHX30, DHX34, DHX37, DHX38, DHX40, DHX57, DHX58, DHX8, DIABLO, DIAPH1, DIP2A, DISP3,
DIXDC1, DKC1, DLAT, DLEC1, DLEU7, DLG2, DLG4, DLG5, DLGAP1, DLK1, DLK2, DLL1, DLST, DLX1, DLX3, DMAP1, DMPK, DMTN, DNAAF5, DNAH1, DNAH17, DNAI1, DNAI2, DNAJA3, DNAJA4,
DNAJB5, DNAJB8, DNAJC10, DNAJC17, DNAJC2, DNAJC5G, DNASE1, DNASE1L1, DNASE1L3, DNHD1, DNLZ, DNM1, DNMT3A, DNPEP, DNTTIP1, DOCK1, DOCK6, DOK4, DOLK, DOT1L, DPCD, DPEP1, DPF1, DPF3, DPH7,
DPM1, DPP7, DPP9, DPYS, DPYSL2, DPYSL3, DRC11, DRC7, DRD2, DRG1, DRG2, DSP, DST, DTNB, DTX1, DUOX2, DUS1L, DUSP28, DUSP8, DVL1, DVL2, DXO, DYNC1LI2, E2F5, E4F1,
EBNA1BP2, ECE2, ECEL1, ECH1, ECHDC2, ECSIT, EDC4, EDEM1, EEF1A2, EEF1AKMT4, EEF1AKMT4-ECE2, EEF1D, EEIG1, EFEMP2, EFNA4, EFR3B, EFTUD2, EGFL7, EGLN2, EHF, EHHADH, EHMT1, EHMT2, EIF1, EIF2AK1,
EIF2AK3, EIF2B1, EIF2B3, EIF3B, EIF3H, EIF3I, EIF3M, EIF4E, EIF4E3, EIF4EBP1, EIF4G1, EIF4G2, EIF5A2, EIF6, EIPR1, ELFN1, ELK1, ELMO1, ELMO2, ELMOD1, ELOVL1, ELOVL7, ELSPBP1, EMC1, EMC10,
EMC2, EME1, EME2, EMID1, EMILIN1, EML2, EML3, ENC1, ENDOV, ENG, ENGASE, ENKUR, ENO2, ENOSF1, ENOX1, ENPP6, ENPP7, ENTHD1, ENTPD2, ENTPD6, ENTPD8, ENY2, EP300, EP400, EP400P1,
EPAS1, EPB41L1, EPB41L3, EPB41L4B, EPB41L5, EPB42, EPC1, EPHA3, EPHA6, EPHB1, EPHB6, EPHX1, EPN1, EPN3, EPPK1, EPS8L1, EPS8L2, EPS8L3, EPX, ERBB2, ERFL, ERH, ERI3, ERP29, ERRFI1,
ERVK3-1, ERVMER34-1, ESPN, ESPNL, ESR2, ESYT1, ETV1, ETV3, EVI5L, EVL, EVPL, EVPLL, EXD1, EXD2, EXD3, EXO5, EXOC1, EXOC1L, EXOC2, EXOC3L1, EXOC3L4, EXOC7, EXOSC10, EXOSC3, EXOSC5,
EXPH5, EXTL3, F10, FAAP100, FAAP24, FADS3, FADS6, FAHD1, FAM114A1, FAM117A, FAM120A, FAM120B, FAM131A, FAM13C, FAM161B, FAM162A, FAM170B, FAM171A1, FAM171B, FAM182B, FAM193B, FAM20A, FAM20C, FAM219A, FAM220A,
FAM234B, FAM24B, FAM53A, FAM78B, FAM89B, FAM90A1, FANCA, FANCD2, FANCI, FAT3, FBF1, FBH1, FBLN1, FBN2, FBN3, FBRSL1, FBXL16, FBXL19, FBXL20, FBXL7, FBXO15, FBXO21, FBXO24, FBXO25, FBXO32,
FBXO34, FBXO41, FBXO44, FBXO47, FBXO9, FCHO1, FCMR, FDPS, FEM1B, FER1L5, FER1L6, FERMT2, FERMT3, FERRY3, FES, FEZF1, FGD2, FGD3, FGF1, FGFR1, FGFR4, FGR, FHAD1, FHL3, FHOD1,
FIBCD1, FICD, FIRRM, FITM2, FJX1, FKBP10, FKBP3, FKBP4, FKBP5, FLCN, FLII, FLNA, FLNC, FLT4, FLVCR2, FLYWCH1, FMNL1, FN3K, FN3KRP, FNDC11, FNIP1, FNTB, FOXC2, FOXD1, FOXD2,
FOXD3, FOXH1, FOXJ2, FOXJ3, FOXK1, FOXK2, FOXM1, FOXN3, FOXP1, FOXP3, FOXRED2, FOXS1, FPGS, FREM1, FRMD4B, FSCN1, FSCN2, FSTL1, FSTL3, FTCD, FTSJ3, FUBP3, FUS, FUZ, FXYD1,
FXYD5, FYTTD1, FZD8, G3BP1, G6PD, GAA, GAB1, GAB4, GABBR2, GABRE, GAD1, GAD2, GADD45G, GAK, GAL3ST1, GAL3ST3, GALK1, GALK2, GALM, GALNT6, GALNT8, GALNT9, GALP, GALR1, GALT,
GAMT, GAN, GANAB, GAPDH, GAPDHS, GAPT, GAR1, GAREM2, GAS7, GATA6, GATB, GATC, GBA2, GCC2, GCDH, GCGR, GCK, GCKR, GDAP1, GDF15, GDF2, GDI1, GDNF, GDPD5, GET4,
GFAP, GFUS, GGA1, GGA3, GGCX, GGT1, GGT5, GGT6, GGT7, GH2, GHRHR, GIMAP8, GIPR, GIT1, GLCCI1, GLE1, GLI2, GLI3, GLI4, GLIPR1L1, GLIS1, GLO1, GLOD4, GLRX, GLS2,
GLT1D1, GLT8D1, GLUD1, GLYCTK, GMPPA, GNA12, GNA15, GNAI2, GNAI3, GNAL, GNAQ, GNAT1, GNAZ, GNB1, GNB1L, GNB3, GNG4, GNGT2, GNL1, GNLY, GNMT, GNPNAT1, GOLGB1, GOLIM4, GOLM2,
GOLT1A, GON4L, GOT1, GOT2, GP6, GPAA1, GPAT4, GPATCH3, GPC1, GPD1, GPER1, GPHN, GPR137, GPR139, GPR142, GPR146, GPR158, GPR15LG, GPR160, GPR162, GPR20, GPR21, GPR35, GPRC5B, GPRC5C,
GPS1, GPSM1, GPT, GPT2, GRAMD4, GRB10, GRHL3, GRIA1, GRID2, GRIN1, GRIN2A, GRIN2B, GRIN2D, GRINA, GRK1, GRK2, GRK3, GRK4, GRM2, GRM4, GRM8, GRN, GSAP, GSDMA, GSDMD,
GSDME, GSE1, GSK3A, GSPT1, GSTM3, GSTZ1, GSX2, GTF2F1, GTF2H1, GTF2H3, GTF2IRD1, GTF3C4, GTPBP1, GTPBP4, GTSF1, GUCA1A, GUCA2A, GUSB, GXYLT2, H1-8, H6PD, HABP2, HACL1, HACL2, HAGH,
HAGHL, HAPSTR1, HCFC1R1, HCN3, HDAC10, HDAC3, HDAC6, HDAC7, HDLBP, HEBP1, HECTD1, HECTD3, HERC1, HERC2, HERC3, HERPUD2, HES6, HEXA, HEXD, HGFAC, HGS, HHLA1, HID1, HIF1A, HIF3A,
HIP1R, HIPK1, HIRA, HK2, HK3, HKDC1, HLA-DQA1, HLCS, HMCN2, HMGA2, HMGB1, HMGCS1, HMGCS2, HMGXB3, HMOX1, HMOX2, HNF1A, HNRNPA0, HNRNPA2B1, HNRNPF, HNRNPH1, HNRNPL, HNRNPM, HOATZ, HOGA1,
HOMER2, HOOK2, HORMAD2, HOXA13, HOXA2, HOXA4, HOXA6, HOXC8, HOXD3, HOXD9, HPCA, HPCAL1, HPD, HPS4, HPS5, HPS6, HR, HRC, HRCT1, HS1BP3, HS3ST2, HSD11B1L, HSD17B8, HSF1, HSF2BP,
HSF4, HSPA2, HSPA9, HSPB2, HSPB2-C11orf52, HSPD1, HSPE1, HSPE1-MOB4, HSPG2, HTR3D, HTRA1, HTT, HUS1, IARS1, ICA1, ICAM3, IDH3B, IDUA, IFFO2, IFT140, IFT172, IFT27, IFT38, IFT43, IFT54,
IGDCC3, IGF2, IGF2BP3, IGFBP3, IGFBP7, IGHE, IGHMBP2, IGHV3-16, IGHV3-35, IGLC1, IGLC7, IGLJ5, IGLJ6, IGLJ7, IGLL5, IGLV1-40, IGLV1-44, IGLV10-54, IGLV3-1, IGLV3-21, IGLV4-69, IGLV5-52, IGSF11, IGSF22, IGSF23,
IK, IKBKB, IKZF1, IL10RB, IL11RA, IL17C, IL17RA, IL17RC, IL17RE, IL18BP, IL1R2, IL20RB, IL25, IL2RB, IL2RG, IL36G, IL36R, IL36RN, IL4I1, ILDR2, ILF3, ILK, IMP3, IMP4, IMPDH2,
INAFM2, INCA1, INCENP, INF2, ING5, INKA2, INMT, INMT-MINDY4, INO80, INPP4B, INPP5A, INPP5D, INPP5F, INPPL1, INSC, INSIG2, INTS1, INTS9, IP6K2, IQANK1, IQCE, IQCF5, IQCH, IQCN, IQGAP2,
IRF8, IRGM, IRGQ, ISLR2, IST1, ITGA3, ITGA5, ITGA6, ITGA7, ITGA9, ITGAL, ITGAM, ITGAX, ITGB2, ITGB4, ITGB5, ITGB7, ITIH1, ITIH5, ITPR1, IVD, JAG1, JARID2, JCAD, JKAMP,
JMJD6, JPH1, JPH2, JPH3, JRK, JUP, KALRN, KANSL1, KANSL3, KASH5, KAT2A, KAT7, KAT8, KATNB1, KCNA2, KCNA4, KCNA6, KCNAB1, KCNAB2, KCNB1, KCNC1, KCNC4, KCND3, KCNF1, KCNG1,
KCNH3, KCNH5, KCNIP2, KCNJ11, KCNJ12, KCNK12, KCNK3, KCNK6, KCNK7, KCNMA1, KCNN2, KCNN3, KCNN4, KCNQ2, KCNQ3, KCNQ4, KCNQ5, KCNT1, KCNV1, KCP, KCTD15, KCTD2, KCTD21, KCTD8, KDELR1,
KEAP1, KHDRBS3, KHNYN, KIAA0513, KIAA0586, KIAA0930, KIAA1671, KIAA1755, KIAA1958, KIF13B, KIF19, KIF1A, KIF1C, KIF20B, KIF21A, KIF22, KIF25, KIF3C, KIFC1, KIFC2, KIFC3, KIR2DL4, KLC2, KLC4, KLF16,
KLHDC7A, KLHL10, KLHL17, KLHL28, KLHL29, KLHL35, KLHL36, KLHL42, KLHL5, KLK2, KLK3, KLRD1, KLRG1, KMT2B, KMT5C, KNCN, KNDC1, KPNB1, KRABD1, KRIT1, KRT13, KRT14, KRT15, KRT17, KRT18,
KRT5, KRT7, KRT80, KRT86, KRTAP10-1, KRTAP10-3, KRTAP12-2, KRTAP12-4, KRTAP13-1, KRTAP13-2, KRTAP16-1, KRTAP19-4, KRTAP20-2, KRTAP23-1, KRTAP4-16, KRTAP5-10, KRTAP8-1, KRTAP9-1, KRTAP9-2, KRTCAP2, KRTCAP3, KSR1, KTN1, L1CAM, L1TD1,
L3HYPDH, L3MBTL1, LACTB, LAMA5, LAMB1, LAMB2, LAMB3, LAMP1, LAMTOR1, LAMTOR4, LANCL2, LARGE1, LARP1, LARS2, LAT, LAYN, LBH, LBHD2, LCAT, LCK, LCLAT1, LCN10, LCNL1, LDAH, LDB1,
LDHA, LDHB, LDLRAD4, LEAP2, LEF1, LETM1, LFNG, LGALS1, LGALS4, LGMN, LGR6, LHX1, LHX5, LIF, LIMCH1, LIMD1, LIMK1, LIMS2, LIN52, LIN54, LINGO1, LINS1, LIPC, LIPG, LLGL2,
LMAN1L, LMAN2, LMBR1L, LMF1, LMNA, LMNB2, LMNTD2, LMO3, LMTK1, LMTK3, LNP1, LNX1, LOC114841037, LOC400499, LOC440313, LONP2, LOXHD1, LPAR3, LPCAT1, LPIN3, LPP, LRATD1, LRCH4, LRIG2, LRIG3,
LRIT1, LRP1, LRP10, LRP1B, LRP2, LRP3, LRP5, LRP5L, LRP6, LRP8, LRR1, LRRC18, LRRC2, LRRC20, LRRC27, LRRC32, LRRC34, LRRC37B, LRRC4, LRRC43, LRRC45, LRRC49, LRRC4C, LRRC71, LRRC72,
LRRC8B, LRRFIP1, LRRFIP2, LRRK1, LRRN4CL, LRRTM1, LRTM2, LSAMP, LSR, LSS, LTB4R2, LTBP3, LTBP4, LTBR, LTO1, LVRN, LY6E, LY6H, LYPD6B, LYPLA2, LZTR1, LZTS3, M6PR, MACF1, MACROD1,
MACROD2, MAD1L1, MAEL, MAF1, MAFA, MAFK, MAN1B1, MAN2A2, MAN2C1, MANSC1, MAP1S, MAP2K3, MAP2K5, MAP2K7, MAP3K10, MAP3K13, MAP3K5, MAP3K6, MAP3K7CL, MAP3K8, MAP3K9, MAP4K1, MAP4K4, MAP4K5, MAP7D2,
MAPK1, MAPK10, MAPK14, MAPK3, MAPK8IP2, MAPK8IP3, MAPRE2, MAPRE3, MARCHF10, MARCHF3, MARCHF8, MARCHF9, MARF1, MARK3, MARK4, MARVELD1, MARVELD3, MAS1L, MASP1, MAT1A, MAT2A, MATCAP1, MATK, MATN1, MATN4,
MAU2, MAVS, MAZ, MB, MBD1, MBD3L1, MBD5, MBL2, MBLAC2, MBP, MBTPS1, MCAT, MCCC1, MCEE, MCF2L, MCF2L2, MCHR1, MCM10, MCM3AP, MCM4, MCM5, MCM7, MCMBP, MCRS1, MDFI,
MDGA1, MDK, MED13, MED13L, MED15, MED16, MED17, MED24, MED8, MED9, MEGF11, MEIKIN, MEIOC, MEIOSIN, MEIS3, MERTK, MESD, MESP2, MEST, METTL1, METTL13, METTL17, METTL18, METTL2A, MFAP3L
